Gene set: syncytium formation by plasma membrane fusion
Species: Homo sapiens
Database: Harmonizome dataset GO Biological Process Annotations
Description: The formation of a syncytium, a mass of cytoplasm containing several nuclei enclosed within a single plasma membrane, by the fusion of the plasma membranes of two or more individual cells. (Gene Ontology, GO_0000768)
Link: http://amigo.geneontology.org/amigo/term/GO:0000768
Set type: biological process
Association: gene-biological process associations from curated gene annotations
Measurement: association by literature curation

Genes (22):
TANC1, WNT1, MYH9, NOS1, CD109, CAV3, SBNO2, CACNA1H, CAPN2, SH3PXD2A, ADAM12, PITX2, GSK3B, CACNA1S, DCSTAMP, CDON, DYRK1B, NPHS1, MYOF, MYMK, NEO1, KCNH1
